Organism: Danio rerio
Source: Alliance of Genome Resources curated wild-type expression
Aspect: zebrafish anatomy

Genes expressed here (39):
- amh (anti-Mullerian hormone): (Larval:Days 7-13, RNA in situ) PMID:28873404
- cbln1 (cerebellin 1 precursor): (Larval:Day 5, RNA-seq) PMID:33724412; (Hatching:Long-pec, RNA-seq) PMID:33724412; 1 more
- col4a1 (collagen, type IV, alpha 1): (Pharyngula:Prim-25, RT-PCR) PMID:37002899
- col4a2 (collagen, type IV, alpha 2): (Pharyngula:Prim-25, RT-PCR) PMID:37002899
- col4a3 (collagen, type IV, alpha 3): (Pharyngula:Prim-25, RT-PCR) PMID:37002899
- col4a4 (collagen, type IV, alpha 4): (Pharyngula:Prim-25, RT-PCR) PMID:37002899
- col4a5 (collagen type IV alpha 5 chain): (Pharyngula:Prim-25, RT-PCR) PMID:37002899
- col4a6 (collagen, type IV, alpha 6): (Pharyngula:Prim-25, RT-PCR) PMID:37002899
- cxcl12a (C-X-C motif chemokine ligand 12a): (Hatching:Long-pec, RNA-seq) PMID:33724412; (Pharyngula:Prim-5, RNA-seq) PMID:33724412; 2 more
- cyp11a1.2 (cytochrome P450 family 11 subfamily A member 1, tandem duplicate 2): (Larval:Day 5, RNA-seq) PMID:33724412; (Hatching:Long-pec, RNA-seq) PMID:33724412; 1 more
- cyp19a1a (cytochrome P450 family 19 subfamily A member 1a): (Pharyngula:Prim-5, RNA in situ) PMID:18930041; (Larval:Days 7-13, RNA in situ) PMID:20553901; 2 more
- cyp21a2 (cytochrome P450 family 21 subfamily A member 2): (Larval:Day 5, RNA-seq) PMID:33724412; (Pharyngula:Prim-5, RNA-seq) PMID:33724412; 1 more
- ddx4 (DEAD-box helicase 4): (Larval:Days 7-13, immunohistochemistry) PMID:28873404; (Larval:Protruding-mouth, RT-PCR) PMID:20362066; 12 more
- etv4 (ETS variant transcription factor 4): (Larval:Days 7-13, RNA in situ) PMID:28873404
- fgf24 (fibroblast growth factor 24): (Larval:Days 7-13, RNA in situ) PMID:28873404
- gata4 (GATA binding protein 4): (Larval:Days 7-13, RNA in situ) PMID:28873404
- gsdf (gonadal somatic cell derived factor): (Larval:Days 7-13, RNA in situ) PMID:28856758
- hsd3b1 (hydroxy-delta-5-steroid dehydrogenase, 3 beta- and steroid delta-isomerase 1): (Pharyngula:Prim-5, RNA-seq) PMID:33724412; (Larval:Day 5, RNA-seq) PMID:33724412; 1 more
- igf1ra (insulin like growth factor 1a receptor): (Pharyngula:Prim-5, RNA in situ) PMID:17362906
- igf1rb (insulin like growth factor 1b receptor): (Pharyngula:Prim-5, RNA in situ) PMID:17362906
- kctd4 (potassium channel tetramerization domain containing 4): (Larval:Day 5, RNA-seq) PMID:33724412; (Hatching:Long-pec, RNA-seq) PMID:33724412; 1 more
- khdrbs1a (KH RNA binding domain containing, signal transduction associated 1a): (Pharyngula:Prim-5, RNA in situ) PMID:29354154
- lmo2 (LIM domain only 2 (rhombotin-like 1)): (Pharyngula:Prim-15, RNA in situ) PMID:18627109
- mir202 (microRNA 202): (Pharyngula:Prim-5, RNA in situ) PMID:28765643
- nkx2.4b (NK2 homeobox 4b): (Larval:Day 5, RNA-seq) PMID:33724412; (Hatching:Long-pec, RNA-seq) PMID:33724412; 1 more
- nr0b1 (nuclear receptor subfamily 0, group B, member 1): (Larval:Days 7-13, RNA in situ) PMID:27267667
- nr5a1a (nuclear receptor subfamily 5, group A, member 1a): (Larval:Days 7-13, RNA in situ) PMID:28873404; (Pharyngula:Prim-5, RNA-seq) PMID:33724412; 3 more
- nr5a1b (nuclear receptor subfamily 5, group A, member 1b): (Larval:Day 5, RNA-seq) PMID:33724412; (Hatching:Long-pec, RNA-seq) PMID:33724412; 1 more
- ptgdsb.1 (prostaglandin D2 synthase b, tandem duplicate 1): (Larval:Days 7-13, RNA in situ) PMID:20362066; (Larval:Day 4, RT-PCR) PMID:20362066; 3 more
- ptges2 (prostaglandin E synthase 2): (Larval:Day 4, RT-PCR) PMID:20362066; (Larval:Day 6, RT-PCR) PMID:20362066; 1 more
- six6b (SIX homeobox 6b): (Pharyngula:Prim-5, RNA-seq) PMID:33724412; (Larval:Day 5, RNA-seq) PMID:33724412; 1 more
- slc17a6a (solute carrier family 17 member 6a): (Hatching:Long-pec, RNA-seq) PMID:33724412; (Pharyngula:Prim-5, RNA-seq) PMID:33724412; 1 more
- sox14 (SRY-box transcription factor 14): (Hatching:Long-pec, RNA-seq) PMID:33724412; (Larval:Day 5, RNA-seq) PMID:33724412; 1 more
- sox9a (SRY-box transcription factor 9a): (Pharyngula:Prim-5, RNA in situ) PMID:18930041; (Pharyngula:Prim-15, RNA in situ) PMID:18930041
- star (steroidogenic acute regulatory protein): (Pharyngula:Prim-5, RNA-seq) PMID:33724412; (Hatching:Long-pec, RNA-seq) PMID:33724412; 1 more
- sycp3 (synaptonemal complex protein 3): (Larval:Days 7-13, RT-PCR) PMID:28590408
- tp53 (tumor protein p53): (Larval:Days 7-13, RT-PCR) PMID:27267667
- wnt4 (wingless-type MMTV integration site family, member 4): (Larval:Days 7-13, RNA in situ) PMID:30446521
- wt1a (WT1 transcription factor a): (Larval:Days 7-13, RNA in situ) PMID:28873404

Structure: gonad primordium
Portion of tissue that gives rise to the immature gonad.
Identifier: ZFA:0001262
Synonyms: gonadal primordium; undifferentiated gonad
Parent terms: is a portion of tissue; part of reproductive system
